# oculopharyngodistal myopathy 4

Organism: Rattus norvegicus
Source: Alliance of Genome Resources disease annotations
Evidence codes: IEA electronic annotation

An oculopharyngodistal myopathy that is characterized by progressive ptosis, ophthalmoparesis, facial and masseter weakness, and muscle weakness of the distal limbs and that has material basis in heterozygous trinucleotide repeat expansion (CGG) in the 5-prime untranslated region (UTR) of the RILPL1 gene on chromosome 12q24.

Associated genes (1):
- Rilpl1 (Rab interacting lysosomal protein-like 1): implicated via orthology, IEA based on RILPL1 (Hsa)

Identifier: DOID:0081300
Synonyms: OPDM4
Parent terms: is a autosomal dominant disease; is a oculopharyngodistal myopathy
